# transferase activity, transferring phosphorus-containing groups

Organism: Schizosaccharomyces pombe
Source: Gene Ontology annotations
Aspect: molecular function
Evidence codes: IEA electronic annotation

Catalysis of the transfer of a phosphorus-containing group from one compound (donor) to another (acceptor).

Genes annotated directly: enables, IEA (6):
- bbl1 (phosphatidate cytidylyltransferase)
- gpi13 (pig-O family ethanolamine phosphate transferase)
- mak1 (phosphorelay sensor kinase Mak1)
- mak2 (phosphorelay sensor kinase Mak2)
- pkp1
- uap1 (UDP-N-acetylglucosamine diphosphorylase Uap1/Qri1(predicted))

Further genes annotated to more specific terms (287):
adk1, ado1, arg11, arg82, ark1, aro1, asp1, atg1, atp25, bub1, bud32, byr1, byr2, cab4, cab5, cca1, cca2, cdc1, cdc2, cdc20, cdc23, cdc27, cdc6, cdc7, cdk11,
cdk9, cdm1, cdr1, cdr2, cds1, ceg1, cek1, chk1, cid1, cid11, cid12, cid13, cid14, cid16, cka1, ckb1, cki1, cki2, cki3, ckk2, cmk1, cmk2, coq8, cqd1, cqd2,
crd1, csk1, ctu1, ctu2, dak1, dak2, dsk1, ect1, eki1, ept1, erg12, erg8, eso1, fab1, fap7, fas2, fin1, fmn1, fmp40, fol1, fpb26, fyu1, gad8, gal1, gal7,
gcn2, gpi7, gpt2, grc3, grs1, gsk3, gsk31, guk1, hal4, hhp1, hhp2, hom3, hri1, hri2, hrk1, hsk1, hxk1, hxk2, idn1, ipk1, ire1, its3, its8, kcs1, ker1,
kin1, kpa1, ksg1, ksp1, lcb4, lkh1, lsb6, lsk1, lys7, mak3, mcs6, mde3, mek1, met14, mik1, mkh1, mpg1, mpg2, mph1, mpr1, mug27, mug51, mug58, nad1, nak1,
ndk1, nnk1, nrk1, nuc1, oca2, orb6, pat1, pck1, pck2, pcy1, pdk1, pef1, pek1, pfk1, pgk1, pgs1, pik1, pik3, pis1, pit1, pka1, pla1, plo1, pmk1, pnk1,
pog1, pol1, pol4, pom1, pom2, pos5, ppk1, ppk11, ppk13, ppk14, ppk15, ppk16, ppk18, ppk22, ppk24, ppk25, ppk27, ppk29, ppk3, ppk30, ppk31, ppk32, ppk33, ppk38, ppk6,
ppk8, ppk9, pps1, ppt2, pro2, prp4, prp40, prs5, psk1, ptk1, ptp4, pyk1, rad3, rbk1, rdp1, rev1, rev3, rev7, rio1, rio2, rpa12, rpa2, rpa34, rpa43, rpb1,
rpb10, rpb11, rpb2, rpb3, rpb4, rpb5, rpb6, rpb8, rpb9, rpc1, rpc10, rpc11, rpc17, rpc19, rpc2, rpc25, rpc31, rpc34, rpc37, rpc40, rpc53, rpc82, rpo41, sck1, sck2,
sec59, shk1, shk2, sid1, sid2, spk1, spo4, SPOM_SPAC10F6.14C, SPOM_SPAC11H11.03C, SPOM_SPAC144.17C, SPOM_SPAC16C9.01C, SPOM_SPAC1B1.02C, SPOM_SPAC222.13C, SPOM_SPAC22H10.05C, SPOM_SPAC3H5.11, SPOM_SPAC4A8.14, SPOM_SPAC694.03, SPOM_SPAC6F6.11C, SPOM_SPAC806.06C, SPOM_SPAPB17E12.14C, SPOM_SPBC1861.05, SPOM_SPCC1620.06C, SPOM_SPCC18.10, SPOM_SPCC18B5.05C, SPOM_SPCC24B10.02C,
spp1, spp2, srb10, srk1, ssp1, ssp2, stt4, sty1, sua1, sua5, tam41, tel1, thg1, thi20, thi201, thi4, thr1, tmp1, tnr3, tor1, tor2, tpt1, trl1, trt1, uba42,
ugp1, ura6, urk1, vps15, vtc2, vtc4, wee1, win1, wis1, wis4, xks1, yfh7

Identifier: GO:0016772
Parent terms: is a transferase activity
Child terms with annotated genes: kinase activity (193); phosphotransferase activity, alcohol group as acceptor (178); phosphotransferase activity, carboxyl group as acceptor (4); phosphotransferase activity, nitrogenous group as acceptor (3); phosphotransferase activity, phosphate group as acceptor (13); diphosphotransferase activity (5); nucleotidyltransferase activity (80); phosphotransferase activity, for other substituted phosphate groups (12)
